Organism: Schizosaccharomyces pombe
Source: PomBase single-locus phenotype annotations

Genes whose perturbation gives this phenotype (11):
- act1 (actin): cps8-188 (amino_acid_mutation, Not assayed or wild type, microscopy) PMID:10547441
- bgs1 (primary septum and spore wall linear 1,3-beta-glucan synthase catalytic subunit Bgs1): cps1-191 (unknown, Not assayed or wild type, microscopy) PMID:39156640; cps1-12 (unknown, microscopy) PMID:9401022
- bgs4 (cell wall and secondary septum 1,6 branched 1,3-beta-glucan synthase catalytic subunit Bgs4): cwg1-1 (unknown, microscopy) PMID:1828464
- ctu1 (cytosolic thiouridylase subunit Ctu1): ctu1-ts21 (unknown, Not assayed or wild type, microscopy) PMID:18391219; ctu1delta (deletion, microscopy) PMID:18391219
- cwg2 (geranylgeranyltransferase type 1 beta subunit Cwg2): cwg2-1 (amino_acid_mutation, microscopy) PMID:1828464
- cwh43 (glycosylceramide biosynthesis protein): cwh43-G803R (amino_acid_mutation, Not assayed or wild type, microscopy) PMID:30072439
- krp1 (kexin): krp1-F425S (amino_acid_mutation, Not assayed or wild type, cell growth assay) PMID:10931354
- mre11 (Mre11 nuclease): mre11-D65N (amino_acid_mutation, Not assayed or wild type, microscopy) PMID:19211838; mre11-D25A (amino_acid_mutation, Knockdown, microscopy) PMID:19211838; mre11-H134N (amino_acid_mutation, Not assayed or wild type, microscopy) PMID:19211838
- pik1 (1-phosphatidylinositol 4-kinase Pik1): pik1+ (wild_type, Overexpression, cell growth assay) PMID:21693583
- rho1 (Rho family GTPase Rho1): rho1+ (wild_type, Overexpression, microscopy) PMID:8887550; rho1-Q64L (amino_acid_mutation, Overexpression, microscopy) PMID:8887550; rho1-G15V (amino_acid_mutation, Overexpression, microscopy) PMID:8887550
- wis1 (mitogen-activated protein kinase kinase Wis1): wis1+ (wild_type, Overexpression, microscopy) PMID:7501024

Further genes annotated to more specific terms (79):
- cdc16 (two-component GAP Cdc16)
- ade10 (bifunctional IMP cyclohydrolase/phosphoribosylaminoimidazolecarboxamideformyltransferase)
- cdc18 (MCM loader)
- shk1 (PAK-like kinase Shk1)
- sid2 (serine/threonine protein kinase (NDR family) Sid2)
- myo2 (myosin II heavy chain myo2)
- mnn9 (mannan polymerase complex subunit Mnn9)
- ssn6 (transcriptional corepressor Ssn6)
- byr4 (two-component GAP Byr4)
- orb6 (serine/threonine protein kinase Orb6)
- fab1 (1-phosphatidylinositol-3-phosphate 5-kinase Fab1)
- srp54 (RNA-binding signal recognition particle subunit Srp54)
- cdc5 (splicing factor Cdc5)
- rtp1 (RNA polymerase II nuclear import protein Rtp1)
- mal2 (kinetochore protein mal2)
- pgk1 (phosphoglycerate kinase Pgk1)
- kin1 (MARK/PAR-1 kinase Kin1)
- mam2 (pheromone p-factor receptor Mam2)
- wis4 (MAP kinase kinase kinase Wis4)
- cdc3 (profilin)
- aps1 (diadenosine 5',5'''-p1,p6-hexaphosphate hydrolase Aps1)
- rga4 (Rho-type GTPase-activating protein Rga4)
- adf1 (cofilin)
- rgf2 (RhoGEF for Rho1 Rgf2)
- nrf1 (vacuolar transporter chaperone (VTC) complex, GTPase regulator subunit Nrf1)
- SPOM_SPBC887.12 (P-type ATPase)
- ade8 (adenylosuccinate lyase Ade8)
- cdc13 (G2/M B-type cyclin Cdc13)
- ade4 (amidophosphoribosyltransferase Ade4)
- tbf1 (DNA-binding factor Trf1)
- rum1 (CDK inhibitor Rum1)
- sbg1 (actinomyosin ring linker protein Sbg1)
- sts5 (Dis3L2-like 3'-5'-exoribonuclease)
- usp108 (U1 snRNP-associated protein Usp108)
- ssr2 (SWI/SNF and RSC complex subunit Ssr2)
- cdc8 (tropomyosin)
- tgs1 (RNA methyltransferase Tgs1)
- sum3 (translation initiation RNA helicase Sum3)
- cdc42 (Rho family GTPase Cdc42)
- mid1 (anillin-related medial ring protein Mid1)
- tol1 (3'(2'),5'-bisphosphate nucleotidase/inositol-1,4-bisphosphate 1-phosphatase)
- hsp90 (Hsp90 chaperone)
- myo1 (myosin I myo1)
- stg1 (SM22/transgelin-like actin-modulating protein Stg1)
- uap2 (U2 snRNP-associated protein Uap2)
- rad24 (14-3-3 protein Rad24)
- ade7 (phosphoribosylaminoimidazolesuccinocarboxamide synthase)
- pop1 (cullin 1 adaptor protein Pop1)
- ade5 (phosphoribosylglycinamide formyltransferase)
- ksg1 (serine/threonine protein kinase Ksg1)
- paa1 (serine/threonine protein phosphatase PP2A scaffold subunit Paa1)
- cdc12 (cytokinetic formin Cdc12)
- pfs2 (mRNA cleavage and polyadenylation specificity factor complex, WD repeat protein Pfs2)
- btn1 (battenin CLN3 family protein)
- tif52 (translation initiation factor Tif52)
- asp1 (inositol hexakisphosphate kinase/inositol pyrophosphate synthase)
- myp2 (Myo3-like myosin II heavy chain myp2)
- SPOM_SPAPB1E7.01C (uncharacterized protein)
- ade6 (phosphoribosylaminoimidazole carboxylase Ade6)
- rga1 (Rho-type GTPase-activating protein Rga1)
- wsp1 (actin assembly factor)
- fas2 (fatty acid synthase alpha subunit Fas2)
- rga6 (Rho-type GTPase-activating protein Rga6)
- anp1 (mannan polymerase I complex subunit Anp1)
- pof10 (F-box/WD repeat protein Pof10)
- gdt1 (GDT1-like protein)
- tea4 (tip elongation aberrant protein Tea4)
- cdc22 (ribonucleoside reductase large subunit Cdc22)
- pab1 (serine/threonine protein phosphatase PP2A regulatory subunit B-55 Pab1)
- cdr2 (serine/threonine protein kinase Cdr2)
- moe1 (translation initiation factor eIF3d)
- nuc2 (anaphase-promoting complex TPR lobe subcomplex subunit Apc3)
- its8 (pig-N family GPI synthesis protein)
- dld1 (dihydrolipoamide dehydrogenase Dld1)
- pck1 (protein kinase C (PKC)-like Pck1)
- tef102 (translation elongation factor EF-1 alpha Ef1a-b)
- ero12 (ER protein folding oxidoreductin Ero1b)
- trs120 (TRAPP complex subunit Trs120)
- int6 (translation initiation factor)

Phenotype: swollen vegetative cell
A cell morphology phenotype in which a vegetatively growing cell has a larger volume than normal. In a swollen cell, both length and diameter may be greater than normal, although the cell is only considered elongated if the length:diameter ratio is also greater than normal.
Identifier: FYPO:0000646
Synonyms: increased vegetative cell volume
Parent terms: is a swollen cell; is a abnormal vegetative cell morphology
Child terms with annotated genes: swollen spheroid vegetative cell (11); swollen stubby vegetative cell (1); inviable swollen elongated vegetative cell (31); viable swollen vegetative cell (22); inviable swollen vegetative cell (27); viable swollen elongated vegetative cell (12); swollen multinucleate vegetative cell (10); swollen elongated cell with enlarged nucleus (10); swollen vegetative cell with normal cell length (2); swollen elongated multiseptate vegetative cell (7)
